Organism: Rattus norvegicus
Source: Gene Ontology annotations
Aspect: biological process
Evidence codes: IMP mutant phenotype; ISO sequence orthology

Genes annotated directly (2):
- Klf4 (KLF transcription factor 4): involved in, IMP PMID:19531492
- Nos3 (nitric oxide synthase 3): involved in, ISO

GO term: negative regulation of muscle hyperplasia
Any process that stops, prevents, or reduces the frequency, rate, or extent of muscle hyperplasia.
Identifier: GO:0014740
Parent terms: is a regulation of muscle hyperplasia; is a negative regulation of muscle adaptation
Regulates: negatively regulates muscle hyperplasia
